# ZNF223 (zinc finger protein 223)

Organism: Homo sapiens
Source: ChEA3 tissue library, cervix
Content: genes co-expressed with the factor in samples of this tissue

Co-expressed genes (300):
RP11-724O16.1, CCDC89, BEND5, RP5-827C21.1, MTND3P12, NXNL1, C10orf105, C12orf56, RP11-289K10.1, RPL30P4, RP11-379B18.1, RP11-509M23.1, RP11-320A16.1, NPM1P41, TMEM233, CPN1, RP13-228J13.5, RP11-290L7.3, MEIG1, CIMAP3, C1orf87, RP11-793K1.1, RPL7P27, SPRR2B, RP11-126M14.1,
RPS7P5, RP11-428L21.2, KIR2DS1, RPL36P20, RPS3AP14, RP11-389O22.5, RP11-234N17.1, RP11-321A17.3, RPL17P45, RPL7P2, OFD1P15Y, RPL26P34, RP11-341D18.6, UNC93B6, DEFA4, HNRNPA3P4, MMEL1, ATP5PDP1, HMGB1P17, BCLAF1P1, KCTD9P3, MTCYBP22, PSMA6P1, PF4, RP11-155G14.1,
RPL18AP14, RP4-612B18.1, ADORA3, OR9A4, TOMM20P2, CISD1P1, RP11-227H15.7, RP11-34E5.4, CIB3, RPL23AP83, CEACAM4, PMM2P1, AC104076.2, RP11-463H24.1, ITLN1, MS4A3, PIP, HSPE1P6, RP1-22N22.1, RP11-151H2.3, AP000797.1, RPL23AP72, RP11-558F24.2, DNAH10, RP11-507E23.1,
HNRNPA1P25, RP3-329A5.1, GPX6, RPL13AP2, AC104308.2, EBF2, WASF4P, RP1-102G20.2, SEZ6L, RP11-176H8.3, RPL14P3, KLF2P2, KRT8P10, NPM1P38, MTCO2P2, FABP5P3, TNNT3, COX6B1P3, RP11-59H7.1, TCP1P1, RP11-253E3.1, CFAP90, BLACE, RP11-449H3.2, SH2D1B,
KCNQ3, LGALS12, USP50, AC018463.5, PCDHB19P, RP3-521E19.3, NAPSB, DRC5, RP11-548H18.2, RP11-55K22.2, PPP1R42, UBXN10, HBB, AC090804.1, TERB2, TBX19, CD1D, RPL7AP31, RP11-177C12.1, SSX13P, RPL4P4, FSCN3, FNDC5, ACRBP, PIGFP2,
CX3CR1, PDCL3P4, RPS24P16, RPL3P10, RP11-327P2.7, GPX7, C10orf53, UPF3AP3, RP11-36C20.1, CACNA1B, TDRD1, RPL7AP30, BRAFP1, ZNF671, FRG1EP, RP11-537I16.2, XXBAC-BPG541D20.6, RPS24P8, RP11-157F20.1, CERKL, SVBP, RPL23AP21, AGR3, ARGFXP1, GLT1D1,
CAPSL, CLC, GAPDHP70, TRPC5, IL19, BDP1P, FDPSP2, IQCK, RTP4, RP11-1012A1.7, SLC22A16, CNTN3, MOG, TUBBP1, MTCYBP23, CRISP2, GLULP3, MRPL1, BANK1, HNRNPCP4, CTC-512J14.5, RP5-935K16.2, MCUB, RPL7P24, CDK20,
FAM163A, RPL34P17, IGHVII-23-1, RP11-481E4.1, ZIC1, DCANP1, RP11-401E5.2, DYNLRB2, HELQ, TMEM242, RPS15AP6, ATP6V1G2-DDX39B, FAM133DP, FAM124B, ENPP5, AGO4, PCDHB9, CHRNA2, OR6R2P, CCDC7, MAP10, CYP3A4, ECT2L, SPAG17, RP1-179N16.3,
MUSTN1, FNDC3CP, CTC-421K24.1, RP11-108B14.4, SUGT1P2, C5, RPL3P9, TAF1L, DTX1, BPGM, SDR16C6P, NPM1P39, RP11-118F2.2, KCNA2, RPL37P6, KIT, RP11-219I21.1, MTIF3, BOLL, MMP13, VPREB3, CCDC59, IFTAP, PLA2G10, RP11-343B5.1,
ANO7L1, CYSLTR2, AC011380.8, RTN1, RPL12P28, FAM229B, JHY, SERPINB8, RP4-635E18.9, RBMY2FP, DDO, SEC63P1, PRDM16, ABRA, RP11-686D22.7, RP11-193E15.4, AC006042.8, ROPN1L, RP5-874C20.8, TOR1AIP1, RP11-7D5.2, GPR160, RPL7AP33, GJD4, XXBAC-BCX360G3.2,
XXBAC-BPG554J19.2, PELI2, C18ORF21, ZNF155, ANKRD30BP2, SERPINB11, G6PC1, RNF130, CD247, FRAT1, RP4-803A2.1, RPL21P2, NDUFAF4, TRPC6, CFAP300, RPL12P11, RPL32P29, LPAR6, CTD-3092A11.1, CFAP43, NFE2, YAE1, TMEM184C, GIMAP7, RP13-258O15.1,
TXNDC9, BNIP1, MICU3, FCER1A, HPF1, RPS2P44, C11orf21, GGACT, STX8, GOLGA6L1, NPM1P23, PPIL3, REM2, SPAG1, MTRNR2L5, COMMD3, SHLD1, DHRS7, ASTE1, FRG1JP, JMJD7, TLR8, TPMTP1, C17orf58, RNF135
